Posttraumatic wound infection not elsewhere classified
Homo sapiens, Enrichr library PheWeb 2019

Set type: genes mapped to variants associated with a trait
Resource: http://pheweb.sph.umich.edu/

Genes (24):
- PCDH10 (protocadherin 10)
- LRP1 (LDL receptor related protein 1)
- UST (uronyl 2-sulfotransferase)
- NXN (nucleoredoxin)
- IRF2BP2 (interferon regulatory factor 2 binding protein 2)
- PPP1R21 (protein phosphatase 1 regulatory subunit 21)
- CLCA1 (chloride channel accessory 1)
- ADCY8 (adenylate cyclase 8)
- MVB12B (multivesicular body subunit 12B)
- NXPH4 (neurexophilin 4)
- MCIDAS (multiciliate differentiation and DNA synthesis associated cell cycle protein)
- TLCD4 (TLC domain containing 4)
- SEMA4F (ssemaphorin 4F)
- CDC20B (cell division cycle 20B)
- RP11-204N11.1
- HDAC9 (histone deacetylase 9)
- ITGA1 (integrin subunit alpha 1)
- CPQ (carboxypeptidase Q)
- CDC73 (cell division cycle 73)
- ALG14 (ALG14 UDP-N-acetylglucosaminyltransferase subunit)
- LRFN5 (leucine rich repeat and fibronectin type III domain containing 5)
- TJP1 (tight junction protein 1)
- TRIB1 (tribbles pseudokinase 1)
- BCL2L11 (BCL2 like 11)
